T-cell prolymphocytic leukemia
Homo sapiens, Rat Genome Database disease ontology annotations

A prolymphocytic leukemia that is characterized by the proliferation of small to medium sized prolymphocytes with a mature T-cell phenotype, involving the blood, bone marrow, lymph nodes, liver, spleen, and skin.

Identifier: DOID:0081042
Synonyms: chronic T-lymphocytic leukemia; Prolymphocytic leukemia, T-cell type; T-cell chronic leukemia; T-cell chronic lymphocytic leukemia; T-Cell Prolymphocytic Leukemias; T-Cell Prolymphocytic Leukemia, Somatic
Parent terms: is a prolymphocytic leukemia; is a T-cell acute lymphoblastic leukemia
Evidence codes: EXP inferred from experiment; IAGP association of genotype and phenotype

Genes annotated directly (4):
- TNFSF8 (TNF superfamily member 8): EXP from CTD PMID:9058727
- JAK3 (Janus kinase 3): IAGP PMID:24446122
- STAT5B (signal transducer and activator of transcription 5B): EXP from CTD PMID:29200404; IAGP from ClinVar PMID:23596048
- ATM (ATM serine/threonine kinase): IAGP from ClinVar; IAGP from ClinVar PMID:23807571
